# GOBP_MYELOID_LEUKOCYTE_MIGRATION

Organism: Mus musculus
Source: MSigDB 2026.2.Mm, GO biological process

myeloid leukocyte migration

Members (242):
Adam8, Ager, AI182371, Aif1, Akirin1, Ano6, Anxa1, App, Arhgef5, Bsg, Bst1, C1qbp, C3ar1, C5ar1, C5ar2, Calca, Camk1d, Ccdc92, Ccl1, Ccl11, Ccl12, Ccl19, Ccl2, Ccl21a, Ccl21b,
Ccl22, Ccl24, Ccl25, Ccl26, Ccl27a, Ccl28, Ccl3, Ccl4, Ccl5, Ccl7, Ccl8, Ccn3, Ccr1, Ccr1l1, Ccr2, Ccr3, Ccr7, Cd177, Cd200, Cd200r1, Cd300a, Cd47, Cd74, Cd81, Cd9,
Cd99l2, Chga, Cklf, Cmklr1, Coro1c, Creb3, Csf1, Csf1r, Csf3r, Ctsg, Cx3cl1, Cx3cr1, Cxadr, Cxcl1, Cxcl10, Cxcl12, Cxcl13, Cxcl15, Cxcl17, Cxcl2, Cxcl3, Cxcl5, Cxcl9, Cxcr1, Cxcr2,
Cyp19a1, Cyp4f13, Dapk2, Defb25, Dnm1l, Dpep1, Dpp4, Dusp1, Dysf, Edn1, Edn2, Edn3, Ednra, Ednrb, Emilin1, Emp2, Enpp1, Epx, Fam3d, Fcer1g, Fcgr3, Flt1, Fpr2, Fut4, Fut7,
Gbf1, Gm5849, Gp2, Gpr35, Grem1, Hc, Hmgb1, Ifng, Il17a, Il17b, Il17ra, Il17rc, Il1a, Il1b, Il1r1, Il23a, Il34, Il4, Irak4, Itga1, Itga9, Itgam, Itgb2, Itgb2l, Jagn1,
Jam3, Jaml, Kit, Lbp, Lgals3, Lgmn, Lyn, Lypd10, Lypd11, Mapk1, Mapk3, Mcoln2, Mcu, Mdk, Mif, Mmp14, Mmp2, Mmp28, Mmp9, Mospd2, Mpp1, Mrgprb2, Msmp, Mst1, Mstn,
Mtus1, Myd88, Myo1f, Myo9b, Nbl1, Nckap1l, Ninj1, Nod2, Nup85, P2rx4, P2ry12, Pawr, Pde4b, Pde4d, Pdgfb, Pdgfd, Pecam1, Perp, Pf4, Pgf, Pik3ca, Pikfyve, Pla2g7, Plcb1, Ppbp,
Ppia, Ppib, Prcd, Prex1, Prkca, Prtn3, Ptgdr2, Ptger2, Ptger3, Ptger4, Ptk2, Ptk2b, Ptprj, Ptpro, Rac1, Rac2, Rarres2, Retnlg, Rin3, Ripor2, Ror2, Rpl13a, Rps19, Rtn4, S100a14,
S100a8, S100a9, Scg2, Sell, Serpine1, Sirpa, Sirpb1a, Sirpb1b, Sirpb1c, Slamf1, Slamf8, Slc37a4, Slit2, Spi1, Spp1, Srp54a, Stap1, Stat5b, Swap70, Syk, Tafa4, Tgfb2, Thbs1, Thbs4, Tirap,
Tnfaip6, Tnfsf11, Tnfsf18, Trem1, Trem2, Trem3, Trim55, Trpv4, Umod, Vav1, Vav3, Vegfa, Vegfb, Vegfc, Vegfd, Wdr1, Xcl1

Exact source: GO:0097529
